# Carotid Body Tumor

Organism: Rattus norvegicus
Source: Rat Genome Database disease ontology annotations
Evidence codes: ISO sequence orthology

Benign paraganglioma at the bifurcation of the COMMON CAROTID ARTERIES. It can encroach on the parapharyngeal space and produce dysphagia, pain, and cranial nerve palsies.

Genes annotated directly (2):
- Sdha (succinate dehydrogenase complex flavoprotein subunit A): ISO from ClinVar PMID:16199547
- Sdhb (succinate dehydrogenase complex iron sulfur subunit B): ISO from ClinVar PMID:18728283

Identifier: DOID:9002162
Synonyms: Benign Carotid Body Paraganglioma; Carotid Body Paraganglioma; carotid body paragangliomas; carotid body tumors
Parent terms: is a paraganglioma
